Compounds and their targets, Probes & Drugs
Organism: Homo sapiens

N-(1H-Indol-2-ylmethyl)-N-phenylamine: MAOB (biochemical pActivity 6.5); MAOA (biochemical pActivity 5.0)
PD180387: MAOB (biochemical pActivity 6.5); MAOA (biochemical pActivity 5.07)
PD231229: MAOB (biochemical pActivity 6.51); MAOA (biochemical pActivity 4.05)
PYCR1-IN-1: MAOB (biochemical pActivity 6.52); PYCR1 (cellular pActivity 5.06)
(S)-N2-[4-(benzyloxy)benzyl]alaninamide: MAOB (biochemical pActivity 6.58)
Chalcone derivative 1: MAOB (biochemical pActivity 6.6)
APIGENIN DIMETHYLETHER: MAOB (biochemical pActivity 6.7); MAPK14 (biochemical pActivity 4.56); CYP19A1 (cellular pActivity 5.68)
L-136662: MAOB (biochemical pActivity 6.71); MAOA (biochemical pActivity 5.16)
Tyrosinase-IN-12: MAOB (biochemical pActivity 6.77); MAOA (biochemical pActivity 7.0)
MAO-B-IN-8: MAOB (biochemical pActivity 6.77; cellular pActivity 6.77)
N-Benzyl-1H-indole-2-carboxamide: MAOB (biochemical pActivity 6.92); MAOA (biochemical pActivity 7.52)
PD217866: MAOB (biochemical pActivity 6.96)
PD228087: MAOB (biochemical pActivity 6.99)
Safinamide racemic: MAOB (biochemical pActivity 7.02; cellular pActivity 7.77)
N-Methyl-N-phenylindole-2-carboxamide: MAOB (biochemical pActivity 7.03); MAOA (biochemical pActivity 8.46)
PD217803: MAOB (biochemical pActivity 7.06)
PD138855: MAOB (biochemical pActivity 7.08); MAOA (biochemical pActivity 6.52); KDM1A (covalent; biochemical pActivity 5.62)
ERK Inhibitor: MAOB (biochemical pActivity 7.09); MAOA (biochemical pActivity 5.98); MAPK1 (biochemical pActivity 5.3)
PD217788: MAOB (biochemical pActivity 7.11)
PD083926: MAOB (biochemical pActivity 7.16)
Chromone-3-carboxylic acid: MAOB (biochemical pActivity 7.32)
PD117914: MAOB (biochemical pActivity 7.33)
PD178431: MAOB (biochemical pActivity 7.37); MAOA (biochemical pActivity 4.07)
(-)-N 0425 hydrochloride: MAOB (biochemical pActivity 7.39); MAOA (biochemical pActivity 7.29)
PD177773: MAOB (biochemical pActivity 7.42); MAOA (biochemical pActivity 4.72)
PD241665: MAOB (biochemical pActivity 7.42); MAOA (biochemical pActivity 6.44)
PD178430: MAOB (biochemical pActivity 7.48)
PD127983: MAOB (biochemical pActivity 7.55; cellular pActivity 7.55)
PD181835: MAOB (biochemical pActivity 7.68); MAOA (biochemical pActivity 5.36)
MAO-IN-1: MAOB (biochemical pActivity 7.7)
PD184104: MAOB (biochemical pActivity 7.7); MAOA (biochemical pActivity 5.46)
PD187498: MAOB (biochemical pActivity 7.7); MAOA (biochemical pActivity 5.46)
PD217721: MAOB (biochemical pActivity 7.81)
PD164805: MAOB (biochemical pActivity 7.83)
PSB-1434: MAOB (biochemical pActivity 8.05; cellular pActivity 8.8); MAOA (cellular pActivity 8.18)
PD216870: MAOB (biochemical pActivity 8.13); MAOA (biochemical pActivity 5.28)
PMID25399762-Compound-Table1-C18: MAOB (biochemical pActivity 8.25; cellular pActivity 8.82)
PD134438: MAOB (biochemical pActivity 8.28); MAOA (biochemical pActivity 5.98)
PD082508: MAOB (biochemical pActivity 8.36); ABCG2 (cellular pActivity 4.92)
PMID25399762-Compound-Table1-C20: MAOB (biochemical pActivity 8.42; cellular pActivity 9.14); MAOA (cellular pActivity 7.43)
